# growth retardation of incisors

Organism: Mus musculus
Source: Mouse Genome Informatics, Mammalian Phenotype annotations of single-gene genotypes

developmental delay of the growth of the incisors, the long pointed teeth, most anterior and prominent in the jaw

Genes whose perturbation gives this phenotype (6):
- Ctnnb1 (catenin beta 1): Ctnnb1<tm1(Nfkbia)Rsu>/Ctnnb1<+> PMID:11585809
- Rspo2 (R-spondin 2): Rspo2<tm1Nuv>/Rspo2<tm1Nuv> PMID:21237142
- Runx2 (runt related transcription factor 2): Runx2<tm1Mjo>/Runx2<tm1Mjo> PMID:14688224; Runx2<tm1Mjo>/Runx2<tm1Mjo> PMID:10357935
- Recql4 (RecQ protein-like 4): Recql4<tm1Abe>/Recql4<tm1Abe> PMID:12915449
- Irx1 (Iroquois homeobox 1): Irx1<tm1(KOMP)Vlcg>/Irx1<tm1(KOMP)Vlcg> PMID:28746823
- Fst (follistatin): Fst<tm1Zuk>/Fst<tm1Zuk> PMID:7885475

Identifier: MP:0005359
Parent terms: is a abnormal tooth development
